Set: MP:0003456 absent tail
Species: Mus musculus
Database: Enrichr library MGI Mammalian Phenotype 2017
Set type: genes associated with a phenotype

Genes (10):
Gdf11, Msgn1, Nog, Noto, Pcsk5, Ptk7, Rpl38, Sp8, T, Wnt3a
